# aspirin triggered resolvin D biosynthesis

Organism: Homo sapiens
Source: Biocyc, Enrichment Map gene sets

Genes (2):
PTGS2, ALOX5

Identifier: PWY66-395
